# epithelial cilium movement involved in extracellular fluid movement

Organism: Mus musculus
Source: Gene Ontology annotations
Aspect: biological process
Evidence codes: IBA biological aspect of ancestor; IC inferred by curator; IMP mutant phenotype; ISO sequence orthology; ISS sequence or structural similarity

The directed, self-propelled movement of cilia of epithelial cells. Depending on the type of cell, there may be one or many cilia per cell. This movement is usually coordinated between many epithelial cells, and serves to move extracellular fluid.

Genes annotated directly (34):
- Kif27 (kinesin family member 27): acts upstream of or within, IMP (occurs in respiratory tract epithelial cell; occurs in nasal mucus) PMID:21746835; IMP (occurs in 3rd ventricle) PMID:21746835; IMP (occurs in lateral ventricle) PMID:21746835; IMP (occurs in middle ear) PMID:21746835
- Adcy10 (adenylate cyclase 10): involved in, ISS; ISO
- Nme7 (NME/NM23 family member 7): acts upstream of or within, IMP PMID:21746835
- Ropn1l (ropporin 1-like): involved in, IC PMID:36417862
- Rsph1 (radial spoke head 1 homolog (Chlamydomonas)): involved in, IC PMID:36417862
- Dnajb13 (DnaJ heat shock protein family (Hsp40) member B13): involved in, IC PMID:36417862
- Dnaaf4 (dynein axonemal assembly factor 4): acts upstream of or within, IMP (occurs in multiciliated epithelial cell; occurs in lateral ventricle) PMID:25989970 | involved in, IBA
- Dnai1 (dynein axonemal intermediate chain 1): acts upstream of or within, IMP (occurs in trachea epithelium) PMID:20498047
- Drc4 (dynein regulatory complex subunit 4): acts upstream of or within, IMP (occurs in ependymal cell; occurs in brain ependyma) PMID:27472056; IMP (occurs in epithelial cell; occurs in trachea epithelium) PMID:27472056; IMP (occurs in brain) PMID:27472056
- Rsph14 (radial spoke head homolog 14 (Chlamydomonas)): involved in, IC PMID:36417862
- Rsph9 (radial spoke head 9 homolog (Chlamydomonas)): involved in, IC PMID:36417862
- Dnah1 (dynein, axonemal, heavy chain 1): acts upstream of or within, IMP PMID:11371505
- Dnaaf19 (dynein axonemal assembly factor 19): involved in, IBA
- Daw1 (dynein assembly factor with WDR repeat domains 1): acts upstream of or within, IMP (occurs in tracheal epithelial cell) PMID:28289722
- Cfap43 (cilia and flagella associated protein 43): acts upstream of or within, ISO
- Nme5 (NME/NM23 family member 5): acts upstream of or within, IMP (occurs in respiratory tract epithelial cell; occurs in nasal mucus) PMID:21746835; IMP (occurs in 3rd ventricle) PMID:21746835; IMP (occurs in lateral ventricle) PMID:21746835 | involved in, IC PMID:36417862
- Dpcd (deleted in primary ciliary dyskinesia): acts upstream of or within, IMP (occurs in nasal cavity epithelium) PMID:20080492; IMP (occurs in respiratory tract epithelial cell; occurs in nasal mucus) PMID:21746835; IMP (occurs in 3rd ventricle) PMID:21746835; IMP (occurs in lateral ventricle) PMID:21746835; 1 more
- Ak7 (adenylate kinase 7): acts upstream of or within, IMP (occurs in respiratory tract epithelial cell; occurs in nasal mucus) PMID:21746835; IMP (occurs in brain) PMID:21746835
- Ccdc40 (coiled-coil domain containing 40): involved in, ISO
- Stk36 (serine/threonine kinase 36): acts upstream of or within, IMP (occurs in brain) PMID:21746835; IMP (occurs in middle ear) PMID:21746835
- Ccdc39 (coiled-coil domain containing 39): acts upstream of or within, IMP (occurs in tracheal epithelial cell) PMID:28289722; IMP (occurs in ependymal cell; occurs in brain ventricle) PMID:29317443
- Dnah5 (dynein, axonemal, heavy chain 5): acts upstream of or within, IMP (occurs in tracheal epithelial cell) PMID:28289722
- Ulk4 (unc-51-like kinase 4): acts upstream of or within, IMP (occurs in respiratory tract epithelial cell; occurs in nasal mucus) PMID:21746835; IMP (occurs in 3rd ventricle) PMID:21746835; IMP (occurs in lateral ventricle) PMID:21746835; IMP (occurs in middle ear) PMID:21746835
- Dnah11 (dynein, axonemal, heavy chain 11): acts upstream of or within, IMP (occurs in trachea) PMID:22102620
- Spag17 (sperm associated antigen 17): acts upstream of or within, IMP (occurs in tracheal epithelial cell; occurs in trachea) PMID:23418344; IMP (occurs in ecto-epithelial cell of viscerocranial mucosa; occurs in nose) PMID:23418344; IMP (occurs in lung) PMID:23418344; IMP (occurs in brain ventricle) PMID:23418344 | involved in, IBA
- Dydc1 (DPY30 domain containing 1): involved in, IC PMID:36417862
- Spag6l (sperm associated antigen 6-like): acts upstream of or within, IMP PMID:12167721; IMP (occurs in ciliated epithelial cell; occurs in middle ear) PMID:25393619
- Spef2 (sperm flagellar 2): acts upstream of or within, IMP PMID:21715716
- Ttll1 (tubulin tyrosine ligase-like 1): acts upstream of or within, IMP (occurs in pharyngo-tympanic tube) PMID:20442420; IMP (occurs in nasal cavity epithelium) PMID:20442420; IMP (occurs in trachea epithelium) PMID:20498047
- Iqub (IQ motif and ubiquitin domain containing): involved in, IC PMID:36417862
- Dnaaf2 (dynein, axonemal assembly factor 2): acts upstream of or within, IMP (occurs in ependymal cell; occurs in lateral ventricle) PMID:23525783; IMP (occurs in multiciliated epithelial cell; occurs in trachea epithelium) PMID:23525783 | involved in, IBA
- Ccdc57 (coiled-coil domain containing 57): acts upstream of or within, IMP PMID:39592607
- Rsph3b (radial spoke 3B homolog (Chlamydomonas)): involved in, IC PMID:34871179
- Rsph4a (radial spoke head 4 homolog A (Chlamydomonas)): acts upstream of or within, IMP (occurs in respiratory tract multiciliated cell; occurs in respiratory tract epithelium; occurs in 9+2 motile cilium) PMID:26506310 | involved in, IC PMID:34871179

Further genes annotated to more specific terms (23):
- Aqp4 (aquaporin 4)
- Ccdc88c (coiled-coil domain containing 88C)
- Cfap221 (cilia and flagella associated protein 221)
- Cfap45 (cilia and flagella associated protein 45)
- Cfap53 (cilia and flagella associated protein 53)
- Cfap54 (cilia and flagella associated protein 54)
- Cwh43 (cell wall biogenesis 43 C-terminal homolog)
- Dnaaf11 (dynein axonemal assembly factor 11)
- Dnaaf3 (dynein, axonemal assembly factor 3)
- Dnah9 (dynein, axonemal, heavy chain 9)
- Gmnc (geminin coiled-coil domain containing)
- Invs (inversin)
- Jhy (junctional cadherin complex regulator)
- Katnip (katanin interacting protein)
- Nek10 (NIMA (never in mitosis gene a)- related kinase 10)
- Nherf1 (NHERF family PDZ scaffold protein 1)
- Odad3 (outer dynein arm docking complex subunit 3)
- Odad4 (outer dynein arm complex subunit 4)
- Ofd1 (OFD1, centriole and centriolar satellite protein)
- Rfx3 (regulatory factor X, 3 (influences HLA class II expression))
- Spag16 (sperm associated antigen 16)
- Stard7 (StAR related lipid transfer domain containing 7)
- Vangl1 (VANGL planar cell polarity 1)

Identifier: GO:0003351
Parent terms: is a cilium movement; is a extracellular transport; is a microtubule-based transport
Child terms with annotated genes: epithelial cilium movement involved in determination of left/right asymmetry (11); cerebrospinal fluid circulation (23); mucociliary clearance (13)
